MP_DECREASED_VESTIBULAR_HAIR_CELL_NUMBER
Mus musculus, MSigDB 2026.2.Mm, Mammalian Phenotype Ontology

decreased number of cells in the sensory epithelium of the maculae and cristae of the membranous labyrinth of the internal ear which are normally in synaptic contact with the vestibular nerve

Exact source: MP:0004328

Members (14):
Srrm4 Eya1 Myo6 Atoh1 Lama2 Hmx3 Kcnq1 Ap1g1 Sox2 Pou4f3 Slc26a4 Tmprss3 Atp2b2 Atf2
